Relations of Homo sapiens NXPH3 in MSigDB transcription factor motif sets, through Pathway Commons

NXPH3 has its expression controlled by FOXO3; FOXO4; GATA2; GTF2A1; GTF2A2; GTF3A; LEF1; MAZ; MTF1; NHLH1; NR1H4; PPARA; PTF1A; REPIN1; SF1; SMAD4; SP1; TAL1; TCF3; TCF4; TFAP4; ZBTB18; ZIC1.